# PMC7723972-Table 2.XLSX-Up In T Down In Mx-Unnamed 0

Organism: Homo sapiens
Source: Enrichr library Rummagene signatures
Set type: gene sets mined from supplementary tables of open-access papers
Resource: https://rummagene.com/

Labelled up (257):
ACKR3, ACKR4, ADAMTS4, ADCY4, ADGRG6, ADGRL4, ADTRP, AFF2, AHRR, AKAP6, ANGPTL4, ANPEP, ARHGAP24, BAALC, BDKRB1, BDNF, BMP6, BMPER, BNC1, C5AR2, CADM1, CCDC136, CCDC3, CCN5, CD36,
CDH10, CDH4, CDIN1, CFAP251, CFHR1, CFHR2, CH25H, CMIP, CMKLR1, CNKSR2, COL12A1, COL13A1, COL5A3, COL6A3, COL6A6, COL8A1, COMP, CPNE8, CREB5, CRISPLD1, CRYBG1, CSMD2, CTSC, CXCL1, CXCL2,
CXCL3, DAB1, DKK1, DMKN, DNM1, DPP4, DYNC1I1, EFNB2, EHD4, ELAPOR2, ELFN1, ELN, EMILIN2, EPHA4, EPHA5, ERG, ETS1, FAM167A, FAM43A, FGD5, FGF9, FNDC1, GALNT13, GALNT5, GAS6,
GATA6, GCH1, GDF10, GLI1, GPR68, GPR85, GRIK2, HAPLN1, HAS1, HES5, HHIP, HOXA1, HOXA10, HOXA11, HOXA5, HOXA7, HOXA9, HOXB2, HOXC10, HOXC11, HOXC4, HOXC6, HOXC8, HOXC9, HOXD9,
HSPB6, HSPB7, IGFBP3, IL11, IL13RA2, IL1A, IL1B, IL6, INKA2, ITGA10, ITGA4, ITGA9, KBTBD8, KCND2, KCNJ15, KCNK2, KCTD16, KIAA1549L, KLHL29, KRT14, KRT33A, KY, LHX9, LIF, LIPG,
LMX1B, LOX, LOXL2, LPXN, LRRC15, LYPD1, MAFB, MALL, MB21D2, MCF2L, MEDAG, MEIS2, MME, MOXD1, MYH1, MYH2, MYOZ2, NALF1, NCALD, NCKAP5, NDNF, NDRG4, NEK7, NINJ2, NOG,
NOVA1, NR3C2, NR4A2, NREP, NRIP3, NRK, NRN1, NRP2, NTN4, OLFM2, OPCML, OSBP2, P3H2, PAPPA2, PAQR5, PCDH9, PCOLCE2, PCSK1, PCSK9, PDE1A, PDGFC, PDPN, PHLPP1, PITX1, PLA2G2A,
PLA2G4A, PLEKHG1, PLEKHH2, PODXL, POSTN, PPP1R14C, PRDM1, PREX1, PRR15, PTGIR, PTGS2, PTPRD, PTX3, QPCT, RABGAP1, RAC2, RAI2, RCOR2, RERG, RGS16, RHBDF2, RIPK3, RIPK4, RIPOR2, RPL9,
S1PR1, SAMD12, SATB1, SCN3A, SCUBE3, SEL1L3, SEMA3C, SEMA3D, SERPINB2, SERPINE2, SKAP2, SLC16A9, SLC1A3, SLC38A4, SLC4A4, SLC6A15, SLC6A17, SLC7A14, SNAI1, SORBS2, SPTBN5, SSTR1, STARD5, STAT4, STEAP4,
STK26, STK32B, STMN2, SYPL2, TBX15, TCF7, TEK, TENM3, TGFBI, THSD7B, TIAM1, TIPE3, TMEM233, TMEM255B, TMTC2, TNC, TNFAIP6, TNFAIP8, TNFRSF11B, TRH, TRPC4, TSHZ2, TWIST2, ULBP1, ULBP2,
ULBP3, UNC13A, VEPH1, VXN, WNK4, ZC3H12A, ZNF521

Study: PMC7723972
